Renal Fibrosis MP:0003985
Mus musculus, Enrichr library MGI Mammalian Phenotype Level 4 2024

Set type: genes associated with a phenotype
Resource: http://www.informatics.jax.org/

Genes (21):
- Lepr (leptin receptor)
- Pkhd1 (polycystic kidney and hepatic disease 1)
- Man2a1 (mannosidase 2, alpha 1)
- Umod (uromodulin)
- Uox (urate oxidase)
- Vav3 (vav guanine nucleotide exchange factor 3)
- Pfkfb2 (6-phosphofructo-2-kinase/fructose-2,6-biphosphatase 2)
- Entpd1 (ectonucleoside triphosphate diphosphohydrolase 1)
- Hras (Hras proto-oncogene, GTPase)
- Nphp1 (nephronophthisis 1 (juvenile) homolog (human))
- Agtr1a (angiotensin II receptor, type 1a)
- Pkd1 (polycystin 1, transient receptor potential channel interacting)
- Lat (linker for activation of T cells)
- Vav2 (vav guanine nucleotide exchange factor 2)
- Ptgis (prostaglandin I2 (prostacyclin) synthase)
- Aprt (adenine phosphoribosyl transferase)
- Sdccag8 (serologically defined colon cancer antigen 8)
- Sclt1 (sodium channel and clathrin linker 1)
- Kl (klotho)
- Mtss1 (MTSS I-BAR domain containing 1)
- Nphp3 (nephronophthisis 3 (adolescent))
